# long QT syndrome 12

Organism: Caenorhabditis elegans
Source: Alliance of Genome Resources disease annotations
Evidence codes: IEA electronic annotation

A long QT syndrome that has material basis in dominant inheritance of mutation in the SNTA1 gene on chromosome 20q11.21.

Associated genes (1):
- stn-1 (Syntrophin-1): implicated via orthology, IEA based on SNTA1 (Hsa)

Identifier: DOID:0110653
Synonyms: LQT12; SNTA1-RELATED CONDITION
Parent terms: is a autosomal dominant disease; is a long QT syndrome
